Relations of Homo sapiens PRDM2 in curated interaction databases, through Pathway Commons

PRDM2 interacts with APEX1 (BioGRID) [PMID 34079125]; ASF1A (BioGRID) [PMID 34079125]; BIRC3 (BioGRID) [PMID 30948266]; CENPA (BioGRID) [PMID 34079125]; CTBP1 (IntAct/BioGRID) [PMID 26186194, 28514442, 31041561, 33961781, 35016035]; DHX40 (BioGRID) [PMID 34079125]; E2F1 (BioGRID) [PMID 9223517]; EED (BioGRID) [PMID 37689310]; EP300 (BioGRID) [PMID 15282304]; ESR1 (BioGRID/HPRD) [PMID 10706618, 15282304, 19746436]; FMR1 (IntAct) [PMID 31413325]; H2BC21 (BioGRID) [PMID 35271311]; H3-3A (BioGRID) [PMID 36089195]; H3-3B (BioGRID) [PMID 36089195]; H3-4 (BioGRID/HPRD) [PMID 14633678, 18082620]; H3C1 (BioGRID) [PMID 15964548, 36089195]; H3C10 (BioGRID) [PMID 15964548, 36089195]; H3C11 (BioGRID) [PMID 15964548, 36089195]; H3C12 (BioGRID) [PMID 15964548, 36089195]; H3C2 (BioGRID) [PMID 15964548, 36089195]; H3C3 (BioGRID) [PMID 15964548, 36089195]; H3C4 (BioGRID) [PMID 15964548, 36089195]; H3C6 (BioGRID) [PMID 15964548, 36089195]; H3C7 (BioGRID) [PMID 15964548, 36089195]; H3C8 (BioGRID) [PMID 15964548, 36089195].
PRDM2 interacts with H4C1 (BIND/BioGRID) [PMID 15765097, 30804502]; H4C11 (BIND/BioGRID) [PMID 15765097, 30804502]; H4C12 (BIND/BioGRID) [PMID 15765097, 30804502]; H4C13 (BIND/BioGRID) [PMID 15765097, 30804502]; H4C14 (BIND/BioGRID) [PMID 15765097, 30804502]; H4C15 (BIND/BioGRID) [PMID 15765097, 30804502]; H4C16 (BIND/BioGRID) [PMID 15765097, 30804502]; H4C2 (BIND/BioGRID) [PMID 15765097, 30804502]; H4C3 (BIND/BioGRID) [PMID 15765097, 30804502]; H4C4 (BIND/BioGRID) [PMID 15765097, 30804502]; H4C5 (BIND/BioGRID) [PMID 15765097, 30804502]; H4C6 (BIND/BioGRID) [PMID 15765097, 30804502]; H4C8 (BIND/BioGRID) [PMID 15765097, 30804502]; H4C9 (BIND/BioGRID) [PMID 15765097, 30804502]; HMGN5 (BioGRID) [PMID 35271311]; HNRNPU (IntAct/BioGRID) [PMID 30021884]; KDM1A (BioGRID) [PMID 34079125]; KLF12 (IntAct/BioGRID) [PMID 35140242]; KLF3 (IntAct/BioGRID) [PMID 35140242]; KLF8 (IntAct/BioGRID) [PMID 35140242]; MDM2 (BioGRID) [PMID 24124579]; NUMA1 (BioGRID) [PMID 35271311]; NUP43 (BioGRID) [PMID 37689310]; PARP1 (BioGRID) [PMID 34079125]; PGR (BioGRID) [PMID 15282304].
PRDM2 interacts with POLR1G (BioGRID) [PMID 34079125]; RB1 (DIP/BioGRID/HPRD) [PMID 7538672, 9223517]; RNF123 (BioGRID) [PMID 29676528]; SMARCA1 (BioGRID) [PMID 35271311]; SOD2 (IntAct) [PMID 20195357]; SRC (BioGRID) [PMID 15282304]; TP53 (BioGRID) [PMID 20594067].